# sucrose:proton symporter activity

Organism: Schizosaccharomyces pombe
Source: Gene Ontology annotations
Aspect: molecular function
Evidence codes: IBA biological aspect of ancestor; IDA direct assay

Enables the transfer of a solute or solutes from one side of a membrane to the other according to the reaction: sucrose(out) + H+(out) = sucrose(in) + H+(in).

Genes annotated directly (1):
- sut1 (plasma membrane sucrose/maltose:proton symporter Sut1): enables, IDA PMID:11136464; IBA

Identifier: GO:0008506
Synonyms: sucrose:hydrogen symporter activity
Parent terms: is a carbohydrate:proton symporter activity; is a sucrose:monoatomic cation symporter activity
